Organism: Homo sapiens
Source: Human Phenotype Ontology gene annotations

Genes with this phenotype in their diseases (38):
- TERC (telomerase RNA component): dyskeratosis congenita, autosomal dominant 1 (OMIM:127550)
- RBM28 (RNA binding motif protein 28): ANE syndrome (ORPHA:157954, frequent)
- TINF2 (TERF1 interacting nuclear factor 2): dyskeratosis congenita, autosomal dominant 1 (OMIM:127550)
- PIGT (phosphatidylinositol glycan anchor biosynthesis class T): Intellectual disability-seizures-hypophosphatasia-ophthalmic-skeletal anomalies syndrome (ORPHA:369837, occasional)
- LMNA (lamin A/C): mandibuloacral dysplasia with type A lipodystrophy (OMIM:248370)
- TNFRSF11A (TNF receptor superfamily member 11a): familial expansile osteolysis (OMIM:174810); Paget disease of bone 2, early-onset (OMIM:602080)
- CDH11 (cadherin 11): Branchioskeletogenital syndrome (ORPHA:1299, frequent)
- ELANE (elastase, neutrophil expressed): Autosomal dominant severe congenital neutropenia (ORPHA:486, occasional)
- FOSL2 (FOS like 2, AP-1 transcription factor subunit): aplasia cutis-enamel dysplasia syndrome (OMIM:620789, 1/11)
- CLPB (ClpB family mitochondrial disaggregase): Autosomal dominant severe congenital neutropenia (ORPHA:486, occasional)
- RPS6KA3 (ribosomal protein S6 kinase A3): Coffin-Lowry syndrome (ORPHA:192, frequent)
- GJA1 (gap junction protein alpha 1): oculodentodigital dysplasia (OMIM:164200)
- VPS4B (vacuolar protein sorting 4 homolog B): dentin dysplasia type IB (OMIM:621440)
- PLEKHM1 (pleckstrin homology and RUN domain containing M1): osteopetrosis, autosomal dominant 3 (OMIM:618107, 1/1)
- TCIRG1 (T cell immune regulator 1, ATPase H+ transporting V0 subunit a3): Autosomal dominant severe congenital neutropenia (ORPHA:486, occasional)
- CYP27A1 (cytochrome P450 family 27 subfamily A member 1): Cerebrotendinous xanthomatosis (ORPHA:909, occasional)
- SLC35C1 (solute carrier family 35 member C1): Leukocyte adhesion deficiency type II (ORPHA:99843, occasional)
- PARN (poly(A)-specific ribonuclease): dyskeratosis congenita, autosomal recessive 6 (OMIM:616353, 1/4)
- AEBP1 (AE binding protein 1): Classical-like Ehlers-Danlos syndrome type 2 (ORPHA:536532, occasional)
- KRT14 (keratin 14): Naegeli-Franceschetti-Jadassohn syndrome (OMIM:161000); Naegeli-Franceschetti-Jadassohn syndrome (ORPHA:69087, occasional)
- ERCC4 (ERCC excision repair 4, endonuclease catalytic subunit): XFE progeroid syndrome (OMIM:610965, 1/1)
- GFI1 (growth factor independent 1 transcriptional repressor): Autosomal dominant severe congenital neutropenia (ORPHA:486, occasional)
- SASH1 (SAM and SH3 domain containing 1): pigmentation defects-palmoplantar keratoderma-skin carcinoma syndrome (OMIM:618373, 1/2)
- NOTCH2 (notch receptor 2): acroosteolysis dominant type (OMIM:102500)
- TNFRSF11B (TNF receptor superfamily member 11b): juvenile Paget disease (OMIM:239000)
- DKC1 (dyskerin pseudouridine synthase 1): dyskeratosis congenita, X-linked (OMIM:305000)
- CTSC (cathepsin C): periodontitis, aggressive 1 (OMIM:170650); Papillon-Lefevre disease (OMIM:245000)
- C1R (complement C1r): Ehlers-Danlos syndrome, periodontal type 1 (OMIM:130080)
- COL3A1 (collagen type III alpha 1 chain): autosomal dominant Ehlers-Danlos syndrome, vascular type (OMIM:130050)
- ZMPSTE24 (zinc metallopeptidase STE24): mandibuloacral dysplasia with type B lipodystrophy (OMIM:608612)
- TERT (telomerase reverse transcriptase): dyskeratosis congenita, autosomal dominant 1 (OMIM:127550)
- SH3PXD2B (SH3 and PX domains 2B): Frank-Ter Haar syndrome (ORPHA:137834, frequent)
- SEC23A (SEC23 homolog A, COPII component): Craniolenticulosutural dysplasia (ORPHA:50814, very frequent)
- SRP19 (signal recognition particle 19): Autosomal dominant severe congenital neutropenia (ORPHA:486, occasional)
- RUNX2 (RUNX family transcription factor 2): metaphyseal dysplasia-maxillary hypoplasia-brachydacty syndrome (OMIM:156510)
- POLR3A (RNA polymerase III subunit A): Wiedemann-Rautenstrauch syndrome (ORPHA:3455, frequent)
- MIA3 (MIA SH3 domain ER export factor 3): odontochondrodysplasia 2 with hearing loss and diabetes (OMIM:619269, 2/4)
- NTRK1 (neurotrophic receptor tyrosine kinase 1): Hereditary sensory and autonomic neuropathy type 4 (ORPHA:642, frequent)

Further genes annotated to more specific terms (23):
ALPL C1S CAT CLCN7 CSTB EDAR EDARADD FERMT1 FIG4 ITGB4 KDF1 LRP4 LRP6 OSTM1 PRKD1 RSPO1 SNX10 TNFSF11 TP63 TRAF6 VAC14 VDR WNT10A

Phenotype: Spontaneous tooth loss
Exfoliation of a tooth more than 2 SD earlier than the normal age for the deciduous teeth and not related to traume or neglect. Exfoliation of a permanent tooth is per se abnormal.
Identifier: HP:0006480
Synonyms: Early tooth loss; Loss of teeth; Premature loss of teeth; Premature teeth loss; Premature tooth loss
Parent terms: is a Abnormal dental physiology
Child terms with annotated genes: Premature loss of primary teeth (22); Premature loss of permanent teeth (8)
